Disease: PHARC syndrome
Species: Drosophila melanogaster
Database: Alliance of Genome Resources disease annotations
Description: A syndrome that is characterized by polyneuropathy, hearing loss, cerebellar ataxia, retinitis pigmentosa and early-onset cataract.
Identifier: DOID:0080181
Synonyms: ABHD12-RELATED CONDITION; ABHD12-RELATED DISORDERS; PHARC; polyneuropathy, hearing loss, ataxia, retinitis pigmentosa, and cataract; polyneuropathy, hearing loss, ataxia, retinitis pigmentosa and cataract (PHARC); polyneyropathy, hearing loss, ataxia, retinitis pigmentosa, and cataract
Parent terms: is a autosomal recessive disease; is a retinitis pigmentosa; is a polyneuropathy; is a syndrome; is a cataract; is a Ataxia
Evidence codes: IEA electronic annotation

Associated genes (1):
- CG15111 (uncharacterized protein): implicated via orthology, IEA based on ABHD12 (Hsa), Abhd12 (Mmu), abhd12 (Dre)
